Organism: Homo sapiens
Source: Probes & Drugs

Targets (6):
- HTT (huntingtin): biochemical pActivity 4.55
- CYP3A4 (cytochrome P450 family 3 subfamily A member 4): biochemical pActivity 5.1
- CYP2C19 (cytochrome P450 family 2 subfamily C member 19): biochemical pActivity 6.35
- KDM4E (lysine demethylase 4E): biochemical pActivity 4.4
- CYP1A2 (cytochrome P450 family 1 subfamily A member 2): biochemical pActivity 5.2
- CYP2C9 (cytochrome P450 family 2 subfamily C member 9): biochemical pActivity 5.55

Compound: PD231713
